Organism: Nakaseomyces glabratus CBS 138
Source: Gene Ontology annotations
Aspect: biological process
Evidence codes: IEA electronic annotation

Genes annotated directly (2):
- APS1 (Aps1p): acts upstream of or within, IEA
- CAGL0H10428g: acts upstream of or within, IEA

GO term: retrograde transport, endosome to Golgi
The directed movement of membrane-bounded vesicles from endosomes back to the trans-Golgi network where they are recycled for further rounds of transport.
Identifier: GO:0042147
Synonyms: retrograde (endosome to Golgi) transport
Parent terms: is a endosomal transport; is a cytosolic transport
